# FBN1 human tf ARCHS4 coexpression

Organism: Homo sapiens
Source: Enrichr library ARCHS4 TFs Coexp
Set type: genes whose expression correlates most with the named gene across public RNA-seq samples
Resource: http://amp.pharm.mssm.edu/archs4

Genes (298):
PXDN, OSMR, CD109, CD151, PALM2AKAP2, LTBP2, LMO7, COL16A1, DLC1, CTHRC1, ITGA5, MRC2, PCDHGB5, LMNA, MCFD2, TAGLN, ITGB1, FAM180A, NID2, IKBIP, TGFB1I1, TLN1, SNX33, PKD2, ABL1,
LAMB1, GALNT5, HDLBP, SRPX, SLC12A4, HTRA1, COL15A1, NEK7, SSC5D, ADGRA2, MYH9, COL6A3, RPS6KA2, ITGAV, SCARA3, PDGFRB, CYBRD1, ITGA11, SNAI2, PDCD1LG2, ZNF469, ELN, TGFBR2, KDELR2, MYOF,
GPC1, TMEM119, PARVA, ADAMTSL1, RP11-231C18.3, GAS6, LAMC1, P3H1, FNDC3B, FBLN5, BMP1, ANXA6, SEC61A1, SLC39A7, LRRC32, CAPN2, EVC, KDELR3, AHNAK2, POSTN, GPR176, SLC2A10, IL1R1, ADAMTS1, VCL,
TGFBI, FRMD6, P3H3, STC2, NT5E, FOXC2, FKBP9, ITGB5, RAB11FIP5, MRGPRF, MEDAG, SYDE1, COL6A2, THBS1, ATP2B4, MKX, LRRC15, PALLD, MYO1C, P4HA2, MYLK, ANGPTL2, PLPP3, COL3A1, COL14A1,
NDST1, JCAD, B3GNT9, LAMB2, COL6A1, SEPTIN11, LAYN, SOCS5, TWSG1, PDLIM7, CITED2, MFAP4, CD248, CREB3L1, ITGBL1, LPAR1, HEG1, GAS1, PCDH18, CCDC80, CDH11, RCN3, MARVELD1, SPOCD1, SLIT3,
PTX3, ACTN1, QSOX1, ACKR4, GLIS1, SMTN, PCDHGA12, SEC23A, ACTA2, CCN4, PTGIS, LAMA4, CEMIP, SERPINH1, FERMT2, CHPF, COPZ2, IL6ST, LGALS1, PRRX2, DKK3, RCN1, LRP1, NTN4, NGF,
NID1, SH3PXD2B, IGFBP7, CNOT12, PTK7, CAV1, LAMA2, NOTCH2, ADAM9, COL4A2, AMOTL2, PODN, PLOD2, CCND1, FN1, SGCD, TRAM2, CLMP, COL8A1, RECK, TPM4, COL4A1, SULF1, AC090094.1, CERCAM,
PLOD1, COL5A2, LIMA1, RAI14, CKAP4, YAP1, MFGE8, ADAMTS12, CDH13, FKBP10, MAP4, KANK2, ALPK2, PXDC1, NRP1, CTIF, ADAM33, RRBP1, SVEP1, CALD1, TSPAN4, COL12A1, FAT1, WNT5B, DAB2,
ARSJ, CCN2, TPM2, BGN, GREM1, IGFBP4, FAM114A1, PCOLCE, SH3PXD2A, C1R, AFAP1, SEMA3C, MMP2, EFEMP2, LOXL2, LOX, SASH1, EXT2, VASN, FLNA, COL1A2, FOXD1, GALNT10, USP53, ATP10A,
EMILIN1, MYL9, ATP8B2, FGF2, ZCCHC24, DOCK1, RRAS, TRIO, ALDH1L2, ADAMTS2, RAB23, EHD2, SCARF2, DSEL, MXRA8, CCN1, ARHGEF17, VEGFC, COL1A1, ANTXR1, TUBB6, NFATC4, CRTAP, CRIM1, ABI3BP,
PDGFRA, INHBA, CAVIN1, CLIC4, CSPG4, CLDN11, SNED1, GPX8, MFAP5, CYTH3, COL5A1, MICAL2, PRRX1, THBS2, AEBP1, MXRA5, MMP14, GNG12, LRRC17, SHC1, ADAMTS5, SPARC, LTBP1, WNT5A, TEAD1,
FLNC, DDR2, KIRREL1, NIBAN2, ISLR, PTPRM, PRSS23, TIMP2, POFUT2, SH3BP4, CALU, MEGF6, PTPN14, OXTR, CHSY3, SEC24D, FBLN2, TWIST2, OSR1, PAMR1, LOXL1, EXT1, MXRA7
